Compound: yohimbine
Species: Rattus norvegicus
Database: DrugCentral

Targets (16):
- Drd4 (dopamine receptor D4): pKi 5.7; gpcr
- Cacna1c (calcium voltage-gated channel subunit alpha1 C): pKi 7.35; ion channel
- Adra2a (adrenoceptor alpha 2A): pKi 9.22; gpcr
- Drd2 (dopamine receptor D2): pIC50 5.95; gpcr
- Htr1f (5-hydroxytryptamine receptor 1F): antagonist; pIC50 6.2; gpcr
- Htr1a (5-hydroxytryptamine receptor 1A): pIC50 6.9; gpcr
- Adra1a (adrenoceptor alpha 1A): pIC50 5.91; gpcr
- Htr2a (5-hydroxytryptamine receptor 2A): pKi 5.79; gpcr
- Adra1b (adrenoceptor alpha 1B): pKi 6.182; gpcr
- Drd5 (dopamine receptor D5): pKi 5.7; gpcr
- Drd3 (dopamine receptor D3): pKi 5.61; gpcr
- Adra2c (adrenoceptor alpha 2C): pKi 9.22; gpcr
- Drd1 (dopamine receptor D1): pKi 5.7; gpcr
- Adra2b (adrenoceptor alpha 2B): pKi 8.7; gpcr
- Adra1d (adrenoceptor alpha 1D): pKi 7.28; gpcr
- Htr2b (5-hydroxytryptamine receptor 2B): antagonist; pKi 7.3; gpcr
